Organism: Danio rerio
Source: Gene Ontology annotations
Aspect: cellular component
Evidence codes: IBA biological aspect of ancestor

Genes annotated directly: part of, IBA (6):
pik3ca, pik3cg, pik3r1, pik3r3a, pik3r3b, si:rp71-17i16.5

GO term: phosphatidylinositol 3-kinase complex, class IA
A class I phosphatidylinositol 3-kinase complex that possesses 1-phosphatidylinositol-4-phosphate 3-kinase activity; comprises a catalytic class IA phosphoinositide 3-kinase (PI3K) subunit and an associated SH2 domain-containing regulatory subunit that is a member of a family of related proteins often called p85 proteins. Through the interaction with the SH2-containing adaptor subunits, Class IA PI3K catalytic subunits are linked to tyrosine kinase signaling pathways.
Identifier: GO:0005943
Synonyms: 1-phosphatidylinositol-4-phosphate 3-kinase, class IA complex; 1-phosphatidylinositol-4-phosphate kinase, class IA complex; class IA PI3K complex; phosphoinositide 3-kinase complex, class IA
Parent terms: is a phosphatidylinositol 3-kinase complex, class I
